microRNA set: SMEK1
Species: Homo sapiens
Database: miEAA, NPInter mature

microRNAs (67):
- hsa-miR-1200
- hsa-miR-125a-3p
- hsa-miR-125b-1-3p
- hsa-miR-125b-5p
- hsa-miR-1271-3p
- hsa-miR-130a-3p
- hsa-miR-134-5p
- hsa-miR-136-3p
- hsa-miR-138-2-3p
- hsa-miR-143-3p
- hsa-miR-146b-3p
- hsa-miR-147a
- hsa-miR-149-3p
- hsa-miR-154-3p
- hsa-miR-185-3p
- hsa-miR-18a-3p
- hsa-miR-190a-5p
- hsa-miR-190b-5p
- hsa-miR-193b-3p
- hsa-miR-202-3p
- hsa-miR-204-3p
- hsa-miR-211-3p
- hsa-miR-22-3p
- hsa-miR-224-5p
- hsa-miR-23a-3p
- hsa-miR-23b-3p
- hsa-miR-23c
- hsa-miR-26a-2-3p
- hsa-miR-29a-3p
- hsa-miR-302a-3p
- hsa-miR-302b-3p
- hsa-miR-3064-3p
- hsa-miR-30d-3p
- hsa-miR-3119
- hsa-miR-3167
- hsa-miR-3184-3p
- hsa-miR-320e
- hsa-miR-323a-3p
- hsa-miR-329-3p
- hsa-miR-342-3p
- hsa-miR-362-5p
- hsa-miR-371a-3p
- hsa-miR-384
- hsa-miR-423-5p
- hsa-miR-4251
- hsa-miR-4297
- hsa-miR-4306
- hsa-miR-4319
- hsa-miR-4324
- hsa-miR-4429
- hsa-miR-449a
- hsa-miR-449b-3p
- hsa-miR-4644
- hsa-miR-4770
- hsa-miR-508-3p
- hsa-miR-520a-3p
- hsa-miR-520f-3p
- hsa-miR-525-3p
- hsa-miR-6088
- hsa-miR-6504-3p
- hsa-miR-665
- hsa-miR-670-3p
- hsa-miR-874-3p
- hsa-miR-876-5p
- hsa-miR-877-3p
- hsa-miR-885-3p
- hsa-miR-96-5p
